GO term: 5'-deoxynucleotidase activity
Species: Arabidopsis thaliana
Database: Gene Ontology annotations
Description: Catalysis of the reaction: a 2'-deoxyribonucleoside 5'-phosphate + H2O = a 2'-deoxyribonucleoside + phosphate.
Identifier: GO:0002953
Parent terms: is a 5'-nucleotidase activity
Aspect: molecular function
Evidence codes: IEA electronic annotation

Genes annotated directly (2):
- AT2G23820 (Metal-dependent phosphohydrolase): enables, IEA
- AT1G26160 (Metal-dependent phosphohydrolase): enables, IEA
